RESPONSE TO STATINS (LDL CHOLESTEROL CHANGE)
Homo sapiens, Enrichr library GWAS Catalog 2025

Set type: genes mapped to variants associated with a trait
Resource: https://www.ebi.ac.uk/gwas

Genes (19):
- DZIP1 (DAZ interacting zinc finger protein 1)
- MYLIP (myosin regulatory light chain interacting protein)
- S1PR3 (sphingosine-1-phosphate receptor 3)
- APOB (apolipoprotein B)
- EPB41L2 (erythrocyte membrane protein band 4.1 like 2)
- LPA (lipoprotein(a))
- SHC3 (SHC adaptor protein 3)
- ZNF98 (zinc finger protein 98)
- PCSK9 (proprotein convertase subtilisin/kexin type 9)
- CEMIP (cell migration inducing hyaluronidase 1)
- RNF175 (ring finger protein 175)
- APOE (apolipoprotein E)
- SORT1 (sortilin 1)
- SMARCA4 (SWI/SNF related BAF chromatin remodeling complex subunit ATPase 4)
- GMPR (guanosine monophosphate reductase)
- SLCO1B1 (solute carrier organic anion transporter family member 1B1)
- LIMCH1 (LIM and calponin homology domains 1)
- ABCG2 (ATP binding cassette subfamily G member 2 (JR blood group))
- LDLR (low density lipoprotein receptor)
